# protein maturation (GO:0051604)

Organism: Drosophila melanogaster
Source: FlyEnrichr library GO Biological Process GeneRIF
Set type: genes linked to the term through PubMed papers that mention both

Genes (11):
grh, Nbr, 192347, vvl, peb, piwi, Nlg3, Tace, atms, erm, mol
